Organism: Mus musculus
Source: Gene Ontology annotations
Aspect: biological process
Further genes annotated only to more specific terms: 545
Evidence codes: IBA biological aspect of ancestor; IDA direct assay; IEA electronic annotation; IEP expression pattern; IGI genetic interaction; IMP mutant phenotype; ISO sequence orthology; ISS sequence or structural similarity; NAS non-traceable author statement; TAS traceable author statement

Genes annotated directly (175):
- Sphk2: acts upstream of or within, IGI with Sphk1 (results in development of brain) PMID:16314531
- Ccdc141: involved in, IMP PMID:34298015
- Atxn1l: involved in, IMP PMID:28288114; IBA
- Zic1: involved in, IDA PMID:7931345; IEA; ISO
- Reln: acts upstream of or within, IMP (results in development of cerebellum) PMID:12223565
- Brca2: acts upstream of or within, IMP PMID:17476307
- Stk36: acts upstream of or within, IMP (results in development of brain) PMID:21746835
- Dipk1c: acts upstream of or within, IMP PMID:35858575
- Diaph1: involved in, IMP PMID:24781755
- Dscaml1: involved in, ISO
- Gli3: acts upstream of or within, IMP PMID:12435361; IMP PMID:17395647; IMP (results in development of brain) PMID:8026071
- Ext1: acts upstream of or within, IMP PMID:14605369 | acts upstream of or within positive effect, IMP PMID:14605369
- Negr1: acts upstream of or within, IMP PMID:30932003
- Dcx: acts upstream of or within, IGI with Dclk1 PMID:16387638
- Nfix: involved in, IMP PMID:17353270; IMP PMID:18477394; IMP PMID:23964093
- Pcdh18: involved in, IEP PMID:11716507
- Hsd17b7: involved in, IMP PMID:18669642
- Rpgrip1l: acts upstream of or within, IMP (results in development of brain) PMID:17553904; IMP (results in development of embryo) PMID:17558409; IMP PMID:17558409
- Slc23a1: involved in, IMP PMID:11984597
- Esr2: acts upstream of or within, IMP (results in development of cerebral cortex) PMID:12515851
- Ntf3: acts upstream of or within, IMP PMID:10195193
- Emx2 (empty spiracles homeobox 2): acts upstream of or within, IMP PMID:12091317; IMP (results in development of cerebral cortex) PMID:12196586; IMP PMID:12209834; IMP PMID:12561075 | involved in, IBA
- Cwh43: acts upstream of or within, IMP PMID:33459505
- Pomk: acts upstream of or within, IMP (results in development of brain) PMID:21746835
- Rax (retina and anterior neural fold homeobox): acts upstream of or within, IMP PMID:15789424
- Llgl1: involved in, TAS PMID:8565641
- Kif21b: acts upstream of or within, IMP PMID:29078390
- Drc4: acts upstream of or within, IMP (occurs in brain) PMID:27472056; IMP (results in development of brain) PMID:27472056
- Scyl2: involved in, IDA PMID:26203146
- Tmx2: involved in, ISS; IBA; IEA; ISO
- Nf1: acts upstream of or within, IMP (results in development of brain) PMID:10419687
- Plcb1: involved in, NAS PMID:18493969
- Kcna1: involved in, IMP PMID:21966978
- Bglap: involved in, IMP PMID:24074871
- Slc1a1: involved in, IMP PMID:28886095
- Dclk1: acts upstream of or within, IGI with Dcx PMID:16387638
- Nme7: acts upstream of or within, IMP (results in development of brain) PMID:21746835
- Bglap2 (bone gamma-carboxyglutamate protein 2): involved in, IMP PMID:24074871
- Nipbl: involved in, IBA; IEA; ISO
- Ndufs4: acts upstream of or within, IMP PMID:28916769 | involved in, ISO
- Dip2c: acts upstream of or within, IMP PMID:32707302
- Kcnq2: acts upstream of or within, IMP PMID:30382937
- Large1: acts upstream of or within, IMP PMID:26306834; IDA PMID:29360985; IMP PMID:29360985
- Ccdc39: acts upstream of or within, IMP (occurs in brain) PMID:29317443; IMP PMID:34992132
- Ppt1: involved in, ISO
- Dhx37: involved in, ISO
- Rab3gap1: involved in, IBA; ISO
- Unc5c: acts upstream of or within, IMP PMID:10818148; IMP (results in development of cerebellum) PMID:1401878; IMP PMID:9126743; IMP (results in development of cerebellum) PMID:9550145
- Macrod2: involved in, IEP PMID:17586838
- Nodal: acts upstream of or within, IMP PMID:11311163
- Mecp2: acts upstream of or within, IMP PMID:18571096
- Fktn: acts upstream of or within, IDA PMID:29360985; IMP PMID:29360985
- Emx1: acts upstream of or within, IMP PMID:12091317; IMP PMID:12561075 | involved in, IBA
- Ift88: acts upstream of or within, IMP PMID:19036983; IGI with Bbs7 (results in development of brain) PMID:22228099
- B4galt2: acts upstream of or within, IMP (occurs in cerebellum vermis lobule) PMID:19265195
- Id4: acts upstream of or within, IMP (results in development of telencephalon) PMID:15469968
- Ptch1: involved in, IMP PMID:11517919
- Git2 (GIT ArfGAP 2): involved in, IEA; IBA
- Vps13b: acts upstream of or within, IMP PMID:37573958
- Napa: acts upstream of or within, IMP PMID:11706940
- Cdk5r1: involved in, IMP PMID:10545161; IBA
- Bbs7: acts upstream of or within, IGI with Ift88 (results in development of brain) PMID:22228099
- Afg2a (AFG2 AAA ATPase homolog A): involved in, ISS; ISO
- Igf1r: acts upstream of or within, IMP PMID:12904469
- C2cd3: acts upstream of or within, IMP PMID:19004860
- Fgfr1: acts upstream of or within, IMP PMID:12682014
- Ift172 (intraflagellar transport 172): acts upstream of or within, IMP (occurs in future brain) PMID:18930042
- Slc6a17: involved in, IDA PMID:25704603
- Hydin (HYDIN, axonemal central pair apparatus protein): acts upstream of or within, IMP PMID:26234751
- Shroom2: involved in, ISS PMID:16987870
- Chd8: acts upstream of or within, IMP PMID:27602517 | involved in, IBA; IEA
- Gsx2: acts upstream of or within, IGI with Nkx2-1 (results in development of telencephalon) PMID:12930780
- S1pr1: acts upstream of or within, IMP (results in development of brain) PMID:16314531
- Atm: acts upstream of or within, IGI with Prkdc (results in development of future brain) PMID:16687486
- Foxc1: acts upstream of or within, IMP PMID:4784576; IMP PMID:5500588; IMP PMID:9635428
- Epha7: involved in, IMP PMID:15902206; IEA
- Foxj1: involved in, IEP (occurs in choroid plexus epithelial cell) PMID:9096351
- Nr2e1: acts upstream of or within, IMP PMID:14994267
- Cited1 (Cbp/p300-interacting transactivator with Glu/Asp-rich carboxy-terminal domain 1): involved in, IEP PMID:17047318
- Atoh1: acts upstream of or within, IMP (results in development of cerebellum marginal layer) PMID:12223565; IMP (results in development of cerebellum external granule cell layer) PMID:12223565
- Pax6: acts upstream of or within, IMP PMID:10409504; IMP (results in development of cerebral cortex) PMID:12196586 | involved in, IBA
- Cic: involved in, IMP PMID:28288114
- Vax1: acts upstream of or within, IMP PMID:10601035; IMP PMID:10601036 | involved in, IBA
- Htt: acts upstream of or within, IMP PMID:16978870
- Flvcr2: acts upstream of or within, IMP PMID:32369453
- Irs2: acts upstream of or within, IMP PMID:12904469
- Svbp: involved in, IMP PMID:31363758; IMP PMID:35482892
- Psen1: acts upstream of or within, IMP (results in development of cardiovascular system) PMID:9153393; IMP (results in development of brain) PMID:9153393
- Dnaaf3: acts upstream of or within, IMP PMID:39289782
- Rogdi: acts upstream of or within, IMP PMID:38172607 | involved in, IEA; ISO
- Utp3: involved in, IDA PMID:11404095
- Atxn1: involved in, IMP PMID:28288114; IBA
- Aatk: acts upstream of or within, IMP (results in development of brain) PMID:22573681 | involved in, IBA
- Met: acts upstream of or within, IMP PMID:12397180
- Dnajc30: involved in, IMP PMID:30318146
- Nkx2-1: acts upstream of or within, IGI with Gsx2 (results in development of telencephalon) PMID:12930780; IMP PMID:8557195 | involved in, IEA; ISO
- Smg9: involved in, IMP PMID:27018474
- Cfap43: acts upstream of or within, IMP (results in development of 3rd ventricle) PMID:31004071; IMP (results in development of 4th ventricle) PMID:31004071
- Mast1: involved in, IMP PMID:30449657; IBA; IEA; ISO
- Pomgnt1: acts upstream of or within, IMP PMID:26306834
- Slc7a11: acts upstream of or within, IMP PMID:17035536
- Gpr158: involved in, IDA (part of positive regulation of neurotransmitter secretion; part of cognition) PMID:28851741
- Ece2: involved in, IMP PMID:10811845
- Tulp3: acts upstream of or within, IMP (occurs in future brain) PMID:11406614; IMP PMID:19286674
- Herc1: acts upstream of or within, IMP PMID:29078390
- Magee2: acts upstream of or within, IMP PMID:34464968
- Kdm4b: involved in, IMP PMID:27023172
- Drc2: acts upstream of or within, IMP PMID:35844805
- Ak7: acts upstream of or within, IMP (results in development of lateral ventricle) PMID:18776131; IMP (results in development of cerebral cortex) PMID:18776131; IMP (results in development of cerebellum) PMID:18776131; IMP (results in development of brain) PMID:21746835
- Brinp1: involved in, IMP PMID:27042284
- Aspm: acts upstream of or within, IMP (results in development of brain) PMID:20823249
- Immp2l: acts upstream of or within, IMP PMID:21824519
- Tgfbr2: involved in, IMP PMID:12975342
- Hmx3: acts upstream of or within, IGI with Hmx2 (results in development of future neurohypophysis) PMID:15363417
- Six3 (sine oculis-related homeobox 3): acts upstream of or within, IMP PMID:12569128 | involved in, IBA
- Plxnb2: involved in, IMP PMID:17554007
- Ulk4: acts upstream of or within, IMP (occurs in cerebral aqueduct) PMID:27445138; IMP (occurs in subcommissural organ) PMID:27445138
- Gabrb3: acts upstream of or within, IMP PMID:16168624; IMP PMID:29086765
- Setd1a: involved in, IMP PMID:31197650; ISO
- Abr: acts upstream of or within, IGI with Bcr PMID:11684658
- Wdr47: acts upstream of or within, IMP PMID:29078390
- Nog: acts upstream of or within, IMP (results in development of forebrain) PMID:12397106
- Cers1: acts upstream of or within, IMP PMID:15248193
- Arl6: acts upstream of or within, IMP (occurs in brain) PMID:22139371
- Stxbp3: acts upstream of or within, IMP PMID:15690082
- Odad4: acts upstream of or within, IMP PMID:27486780
- Cx3cr1: involved in, IMP PMID:21778362
- Alk: acts upstream of or within, IMP PMID:17487225
- Ncoa6: acts upstream of or within, IMP PMID:12556486
- Epor: acts upstream of or within, IMP (results in development of brain) PMID:11807041
- Git1: involved in, IMP PMID:25792865; IEA; IBA
- Maco1: involved in, IEP PMID:15255972
- Zfp335: involved in, IMP PMID:23178126; IBA; IEA; ISO
- Selenop: acts upstream of or within, IMP PMID:14704310
- Smarca1: acts upstream of or within, IMP (results in development of brain) PMID:22516202 | involved in, NAS PMID:14609955; ISS; ISO
- Mink1: involved in, IEP PMID:10708748
- Capn15 (calpain 15): involved in, IMP PMID:33951504
- Dmxl2: acts upstream of or within, IMP PMID:29078390
- Sphk1: acts upstream of or within, IGI with Sphk2 (results in development of brain) PMID:16314531
- Hes5: involved in, IMP PMID:17331197
- Ddit4: involved in, ISS; ISO
- Hmx2: acts upstream of or within, IGI with Hmx3 (results in development of future neurohypophysis) PMID:15363417
- Dmbx1: involved in, IEP PMID:15314164
- Eml1: involved in, IMP PMID:24859200; IEA; ISO
- Jhy: acts upstream of or within, IMP PMID:23906841 | involved in, IBA
- Foxr1: involved in, IMP PMID:34723967
- Nf2: acts upstream of or within, IMP PMID:23863479
- Hesx1: acts upstream of or within, IMP PMID:11291863
- Myh10: acts upstream of or within, IMP (results in development of 4th ventricle) PMID:16481398; IMP (results in development of cerebellum Purkinje cell layer) PMID:16481398
- Map1s: involved in, IEP PMID:15528209
- Aim2: involved in, IDA PMID:32350463
- Pygo2: acts upstream of or within, IMP (results in development of brain venous system) PMID:17425782
- Bag6: involved in, IMP PMID:16287848
- Prkdc: acts upstream of or within, IGI with Atm (results in development of future brain) PMID:16687486
- B3glct: acts upstream of or within, IMP PMID:31600785
- Ints15: acts upstream of or within, IMP PMID:36851842
- Apaf1 (apoptotic peptidase activating factor 1): acts upstream of or within, IMP PMID:9753321
- Septin4: acts upstream of or within, IMP PMID:16314519
- Cxcl12: acts upstream of or within, IDA (results in development of dentate gyrus) PMID:12183377
- Rbbp4: involved in, NAS PMID:14609955
- Sox6: involved in, ISS; ISO
- Cln5 (ceroid-lipofuscinosis, neuronal 5): involved in, ISS; IEA
- Grhl2 (grainyhead like transcription factor 2): acts upstream of or within, IMP PMID:21377456 | involved in, IBA
- Mfsd2a: acts upstream of, IMP (happens during neonate stage) PMID:30074985 | acts upstream of or within, ISO | involved in, IEA
- Bcr: acts upstream of or within, IGI with Abr PMID:11684658
- Matcap1: involved in, IMP PMID:35482892
- Cdk5rap2: involved in, IMP PMID:20460369
- Fkrp: acts upstream of or within, IMP PMID:20675713; IMP PMID:23591631; IMP PMID:26306834
- Bmi1: acts upstream of or within, IMP PMID:7926765
- Rbbp7: involved in, NAS PMID:14609955
- Bptf: involved in, NAS PMID:14609955; IEA; ISO
- Lhx2: acts upstream of or within, IMP (results in development of telencephalon) PMID:14566948; IMP PMID:15295034
- Med1: acts upstream of or within, IMP PMID:10882104
- Cxcr4: acts upstream of or within, IMP (results in development of dentate gyrus) PMID:12183377 | involved in, IBA
- Hspg2: acts upstream of or within, IMP (results in development of brain) PMID:10579729 | involved in, IEA

Genes annotated directly: involved in, ISS (7):
- Bsx
- Phf8 (PHD finger protein 8)
- Rab18 (RAB18, member RAS oncogene family)
- Cntn4 (contactin 4)
- Nes (nestin)
- Robo2 (roundabout guidance receptor 2)
- Eef1ece2 (Eef1akmt4-endothelin converting enzyme 2 readthrough)

Genes annotated directly: involved in, IEA (10):
- Apod (apolipoprotein D)
- Foxg1 (forkhead box G1)
- Grin3a (glutamate receptor ionotropic, NMDA3A)
- Nnat (neuronatin)
- Plxna2 (plexin A2)
- Pou3f1 (POU domain, class 3, transcription factor 1)
- Pou3f2 (POU domain, class 3, transcription factor 2)
- Pou3f3 (POU domain, class 3, transcription factor 3)
- Pou3f4 (POU domain, class 3, transcription factor 4)
- Prox1 (prospero homeobox 1)

Genes annotated directly: involved in, IEA; ISO (12):
Macroh2a2 Ptpn11 Ugp2 Abcb6 Ctns Qars1 Shroom4 Adgrg1 Eomes Col4a1 Ufc1 Nfib

Genes annotated directly: involved in, IBA (34):
Cntn2, Pbx2, Pbx3, Amigo3, Pax4, Cntn1, Amigo2, Rtn2, Disc1, Nfasc, Rtn1, Sct, Vax2, Cdk5r2, Sox2, Sox14, Pbx4, Rtn4, Amigo1, Sox15, Noto, Meis1, Sox3, Pbx1, Sox11,
Sox12, Rtn3, Gsx1, Sox21, Meis3, Nrg1, Sox1, Meis2, Sox4

Genes annotated directly: involved in, ISS; IEA; ISO (6):
Anapc7 Arnt2 Ier3ip1 Tbc1d23 Tubgcp2 Ufm1

Complexes and other annotated entities (1):
- NuRF chromatin remodeling complex: involved in, NAS PMID:14609955

GO term: brain development
The process whose specific outcome is the progression of the brain over time, from its formation to the mature structure. Brain development begins with patterning events in the neural tube and ends with the mature structure that is the center of thought and emotion. The brain is responsible for the coordination and control of bodily activities and the interpretation of information from the senses (sight, hearing, smell, etc.).
Identifier: GO:0007420
Parent terms: is a animal organ development; part of central nervous system development; part of head development
Child terms with annotated genes: ventricular system development (37); trigeminal sensory nucleus development (4); forebrain development (485); midbrain development (48); hindbrain development (201); midbrain-hindbrain boundary development (9); brain segmentation (3); brain morphogenesis (46)
